aim2
Homo sapiens, Harmonizome dataset GeneRIF Biological Term Annotations

absent in melanoma 2. AIM2 is a member of the IFI20X /IFI16 family. It plays a putative role in tumorigenic reversion and may control cell proliferation. Interferon-gamma induces expression of AIM2. [provided by RefSeq, Jul 2008] (NCBI Entrez Gene Database, 9447)

Set type: biological term
Association: gene-biological term associations from literature-supported statements describing functions of genes
Measurement: association by literature curation

Genes (11):
- MAPRE1 (microtubule associated protein RP/EB family member 1)
- IL18 (interleukin 18)
- HLA-DRA (major histocompatibility complex, class II, DR alpha)
- MIR143 (microRNA 143)
- IL1B (interleukin 1 beta)
- IFI16 (interferon gamma inducible protein 16)
- CASP1 (caspase 1)
- PYCARD (PYD and CARD domain containing)
- TP53BP1 (tumor protein p53 binding protein 1)
- NLRP3 (NLR family pyrin domain containing 3)
- AIM2 (absent in melanoma 2)
